# quinone binding

Organism: Macaca mulatta
Source: Gene Ontology annotations
Aspect: molecular function
Evidence codes: IBA biological aspect of ancestor; IEA electronic annotation

Binding to a quinone, any member of a class of diketones derivable from aromatic compounds by conversion of two CH groups into CO groups with any necessary rearrangement of double bonds.

Genes annotated directly (2):
- CBR4 (carbonyl reductase 4): enables, IBA; IEA
- HSD17B8 (hydroxysteroid 17-beta dehydrogenase 8): enables, IBA

Genes annotated directly: enables, IEA (7):
AOC1 AOC2 ETFDH LOC708053 LOC721639 NDUFS2 NDUFS7

Further genes annotated to more specific terms (5):
COQ10A COQ10B LOC711326 ND4 SDHD

Identifier: GO:0048038
Parent terms: is a small molecule binding
Child terms with annotated genes: ubiquinone binding (6)
